mast cells
Mus musculus, Enrichr library Mouse Gene Atlas

Set type: genes expressed above or below average in a tissue or tissue sample
Resource: http://biogps.org/downloads/

Genes (515):
Zfp787 Map3k6 Slc3a2 Oit3 Btk Itgb3 Cobl Lrp5 Wipf1 Polr1h Gata2 5430420F09Rik Tiam1 Hivep3 Calhm2 Arl5b LOC100503237 Cited4 4930412C18Rik Slc18a2 Plpp5 Rin3 Cpa3 Stxbp5 Septin9
Clint1 St6galnac3 Clnk Eml6 1110028F11Rik Hrh4 Dnm3 Npy5r Rgs13 Stat5a Ggnbp2 Magohb Tbc1d9b Gpr176 Gzmb AA415398 Cul9 Vps39 Egr1 P2ry1 Bcl2 Gcsam Dicer1 4833422B07Rik Frey1
Cog5 D0Kist5 Nfe2l2 Zfp444 Mt1 F2r LOC100503627 B9d2 Vps52 Cd200r3 Cd55 Camkmt Fkbp5 Foxred2 Gpr65 AI467606 Man2b2 Glb1 Stard9 Cnot6l Taok3 AU024605 Micu1 Abhd15 Fcer1a
Pik3cd Ly6a Ndst2 Zkscan6 Ankrd28 Patl2 Zmynd8 Med12l P2rx7 5033406O09Rik Asphd2 Axin2 Zbtb8a Nek7 Ier2 Leprotl1 Invs Klhl20 Tbc1d8 Il1rl1 Rasgrp4 Tusc1 9530029O12Rik Stx3 9030420N05Rik
Lsm14a Whr1 Vwa5a Mbd1 Lif Ezh1 Cma1 Lpar6 Ric8a Efcab14 Nr5a2 Tmem158 Spred1 Ptpn9 Grap2 AI844685 Prkd2 Pla2g7 Fbxo7 Zkscan14 Batf Psmd13 Adgre5 Fer AU019823
Id2 Hcst Taok2 D4Ertd335e Ccdc92b Dmd Slc30a2 Cbfa2t3 Zfp27 2900092N22Rik Relt 2510003B16Rik Riok1 Orai3 Eif4ebp2 Srebf2 Asph Ifitm1 Inpp5k Rnasel Il10ra Tdrd3 P4ha1 Or5g26 2010308F09Rik
Stk4 Ip6k1 Snhg16 Esyt1 Nbeal2 Kmt2e Tmppe Pde1c Tespa1 Tnfsf4 Mypop Cx3cr1 Kdm6a Arl5a Carmil1 Mapk14 Sdccag8 Srgn Gpr146 Nbn Unc13d Slc7a8 Lat2 Hif1a Scin Stom
Fermt3 Junb Rps6ka2 Coro2a D930020B18Rik Crlf2 C130078N14 Cr1l Ndst3 Fut8 Pgap6 Kdsr Elf4 Pibf1 4930544L18Rik Ltc4s Tnfsf14 Gse1 Prr13 Acp6 Itm2c Il1bos Orm3 Hs3st1 Tal1
Zfp790 Syngr1 Tent5a Tspan13 Sgsh Ucp2 Rfesd Gfi1 Rbm12b1 Atxn7 Trpc6 Pigz Kcns1 Pramel13os Plxdc2 Zfp36l2 Ubn1 Laptm5 Fli1 Saal1 Kit Tap2 Ier3 Asxl2 Emsy
Arhgef40 Sec11a Kdm4b Ppp6r1 A930012N16Rik Mospd3 Tiaf2 Patz1 Mtcp1 Atp2a3 Gpr34 AI956758 Gata1 Mindy2 Cst7 Poln Ppp1r3g Herc1 Coq10a Chst11 Nfkb1 Cyp11a1 Itga2b Pgr Scyl3
Tgfbr1 Akr1c13 Gm2a Dtnbp1 Khnyn Cyth3 Mepce Grk5 Ackr1 Rsph9 5730460C07Rik Glra3 Cyb561d1 Mvb12b Gp1ba Syn2 Zfp106 Runx3 Ptger3 Mctp1 Snap23 Tmtc2 Fam32a Cited2 4931403M11Rik
Fam110c Dusp23 Fes Tle3 Mknk1 Cfap54 4933428L12Rik Ero1a Krtap14 Inka1 Mettl18 Rabep1 Tma16 Osbpl5 3110080O07Rik Tmem50a St3gal2 Sdf4 Slc38a12 Rapsn Nck2 Itch 5730420D15Rik Slc45a3 C2cd5
Ikzf4 4933436P19Rik Nampt Ecm1 4930520O04Rik Casp9 Sult1a1 Acss2 Fam20b Rac2 3110040M04Rik Ccnj Cntln Serinc3 Tnfaip8 Wdr5b Mc1r Pdzk1ip1 Prkca LOC100503230 Chaf1b Nynrin Sla Dtx4 Tktl1
Gp5 Zbtb7a Il12rb2 Hgf Dnaja4 Gcnt1 Ids Chst15 Snap29 Nucb1 Cd200r4 Cd300a Cadm3 Serpina3g Prorsd1 4833405L11Rik Nhsl3 Ubash3b Nat9 Il4ra Ccdc166 Bod1l Tfpt Idi2 Anapc15
Tmem9 Ciz1 Ankrd33b Mob3c Ifna1 Gna14 Hscb Pag1 Bmp7 E130308A19Rik Zfp771 Rbl2 Elmo1 Snx4 B4galnt2 Otulinl Nmb Ivns1abp Nabp1 Brd1 Anxa11 Fbxl20 Calca Mterf1a Trbv13-2
Plgrkt Rab38 Sytl3 Mrgpra4 Cracd C86400 Pik3ip1 Tpsb2 Runx1 Gm13032 Enah Cish Dapp1 Padi2 H3f3b 1700008H02Rik Galnt10 Dnaaf5 Atg7 Eme2 Stat5b Nfya Prune1 Sdsl Rab44
A230070E04Rik Eef2k Pwwp2a Sh3kbp1 Rfxank Plcg1 Csf2rb Arap3 Rb1 Dis3l2 Ercc6l2 Csf2rb2 Klhl36 Rad51d P2rx4 Rfc2 Rab27b Cep250 Furin Ahr Akr1c12 Rab19 Pip4k2a Hps1 Ankrd27
Cd69 Txk Rab37 Diaph1 Vopp1 Inpp4b Plxnb3 Smarca1 Bhlhe40 Mindy1 Fxyd5 Ms4a2 Hectd1 Mlec Lmf1 Itpr2 Anp32a Lrrc57 A4galt Gdap10 Rprm Pstpip2 Tmem273 Gm20555 Arhgap18
Trappc11 AI845619 Prkacb 4930503B20Rik Cetn2 Metrnl Polr3gl Hs6st2 Prnp Tk2 Ppil3 Alox5 5530601H04Rik Tbxas1 Cyp4a12a Ccdc12 Rnf128 4921509O07Rik Ociad1 Ralgapa1 Ppp1r18 Top1 Mab21l1 Npy1r Cd34
Ercc2 Marchf8 Trav13-5 Gpr171 Mcpt4 F13a1 Prkab1 Aff4 Il4 Mad2l1bp Inpp5d Ptpn2 4930481A15Rik Crtc3 Cd200r1 Dguok Osm Lcp2 Gab2 Plscr4 Ino80d Dock8 Spn Lrch3 Pcyt1a
Mbd3l2 Ctla2a Mtss1 AA881470 Tph1 Ptprg Serpinb1a Tpsg1 Gab3 Sdcbp Mrgprb1 Shank1 Aim2 Socs1
